Organism: Homo sapiens
Source: TransmiR v3, ChIP-seq

Level 1: binding at a predicted promoter (1):
- hsa-mir-12136

Level 2: binding at a promoter supported by high-throughput data (2):
- hsa-mir-4485
- hsa-mir-4461

Transcription factor: RBM26 (RNA binding motif protein 26)
